Organism: Rattus norvegicus
Source: Gene Ontology annotations
Aspect: biological process
Evidence codes: ISO sequence orthology

Genes annotated directly (2):
- Ssb (small RNA binding exonuclease protection factor La): involved in, ISO
- Ssbl1 (small RNA binding exonuclease protection factor La like 1): involved in, ISO

GO term: nuclear histone mRNA catabolic process
The chemical reactions and pathways resulting in the breakdown of histone messenger RNA (mRNA) within the nucleus.
Identifier: GO:0071045
Parent terms: is a histone mRNA catabolic process
